ribonucleoside monophosphate biosynthetic process
Arabidopsis thaliana, Gene Ontology annotations

The chemical reactions and pathways resulting in the formation of a ribonucleoside monophosphate, a compound consisting of a nucleobase linked to a ribose sugar esterified with phosphate on the sugar.

Identifier: GO:0009156
Synonyms: ribonucleoside monophosphate anabolism; ribonucleoside monophosphate biosynthesis; ribonucleoside monophosphate formation; ribonucleoside monophosphate synthesis
Parent terms: is a nucleoside monophosphate biosynthetic process
Child terms with annotated genes: purine ribonucleoside monophosphate biosynthetic process (28); pyrimidine ribonucleoside monophosphate biosynthetic process (11); FMN biosynthetic process (1)
Aspect: biological process
Evidence codes: IEA electronic annotation

Genes annotated directly (3):
- AT2G35390 (Phosphoribosyltransferase family protein): involved in, IEA
- AT2G44530 (Phosphoribosyltransferase family protein): involved in, IEA
- PRS2 (phosphoribosyl pyrophosphate (PRPP) synthase 2): involved in, IEA

Further genes annotated to more specific terms (40):
- ASE1 (GLN phosphoribosyl pyrophosphate amidotransferase 1)
- UKL3 (uridine kinase-like 3)
- APT1 (adenine phosphoribosyl transferase 1)
- CARA (carbamoyl phosphate synthetase A)
- ADK2 (adenosine kinase 2)
- FMN/FHY (riboflavin kinase/FMN hydrolase)
- AT1G63660 (GMP synthase (glutamine-hydrolyzing), putative / glutamine amidotransferase)
- AT2G05140 (phosphoribosylaminoimidazole carboxylase family protein / AIR carboxylase family protein)
- AT1G70570 (anthranilate phosphoribosyltransferase)
- PUR7 (purin 7)
- UPP (uracil phosphoribosyltransferase)
- PUR4 (purine biosynthesis 4)
- PYRD (pyrimidine d)
- APT5 (adenine phosphoribosyltransferase 5)
- UK/UPRT1 (uridine kinase/uracil phosphoribosyltransferase 1)
- AT3G54470 (uridine 5'-monophosphate synthase / UMP synthase (PYRE-F) (UMPS))
- PUR5 (phosphoribosylformylglycinamidine cyclo-ligase, chloroplast / phosphoribosyl-aminoimidazole synthetase / AIR synthase (PUR5))
- APT2 (adenine phosphoribosyl transferase 2)
- AT1G31220 (Formyl transferase)
- ASE3 (GLN phosphoribosyl pyrophosphate amidotransferase 3)
- ADK1
- ASE2 (GLN phosphoribosyl pyrophosphate amidotransferase 2)
- FAC1 (AMP deaminase, putative / myoadenylate deaminase)
- PUR2 (Glycinamide ribonucleotide (GAR) synthetase)
- UKL2 (uridine kinase-like 2)
- PYR4 (pyrimidin 4)
- AT2G37690 (phosphoribosylaminoimidazole carboxylase, putative / AIR carboxylase)
- AT4G17360 (Formyl transferase)
- AT5G47435 (formyltetrahydrofolate deformylase)
- APT3 (adenine phosphoribosyl transferase 3)
- AT1G16350 (Aldolase-type TIM barrel family protein)
- HGPT (Hypoxanthine-guanine phosphoribosyltransferase)
- ADSS (adenylosuccinate synthase)
- APT4 (adenine phosphoribosyl transferase 4)
- AT4G18440 (L-Aspartase-like family protein)
- UKL5 (uridine kinase-like 5)
- PYRB (PYRIMIDINE B)
- AT1G79470 (Aldolase-type TIM barrel family protein)
- AT1G36280 (L-Aspartase-like family protein)
- UKL4 (uridine kinase-like 4)
